# Cysteine synthase complex

Organism: Homo sapiens
Source: Enrichr library Jensen COMPARTMENTS
Set type: proteins located in a subcellular compartment
Resource: http://compartments.jensenlab.org/

Genes (9):
HSPD1, EEF1A1, ST3GAL4, SMOC1, LCN1, PPIH, CMAS, GFM2, FUS
